Organism: Candida albicans SC5314
Source: Gene Ontology annotations
Aspect: molecular function
Evidence codes: IEA electronic annotation

Genes annotated directly (1):
- APA2 (bifunctional AP-4-A phosphorylase/ADP sulfurylase): enables, IEA

GO term: ATP:ADP adenylyltransferase activity
Catalysis of the reaction: ADP + ATP = phosphate + P(1),P(4)-bis(5'-adenosyl)tetraphosphate.
Identifier: GO:0003877
Parent terms: is a adenylyltransferase activity
